GO term: phagocytic vesicle
Species: Bos taurus
Database: Gene Ontology annotations
Description: A membrane-bounded intracellular vesicle that arises from the ingestion of particulate material by phagocytosis.
Identifier: GO:0045335
Synonyms: phagosome
Parent terms: is a endocytic vesicle
Child terms with annotated genes: phagocytic vesicle membrane (41); early phagosome (9); phagolysosome (2)
Aspect: cellular component
Evidence codes: IBA biological aspect of ancestor; IEA electronic annotation; ISS sequence or structural similarity

Genes annotated directly (7):
- RAB11FIP5 (RAB11 family interacting protein 5): is active in, IBA
- CTSS (cathepsin S): located in, IEA; ISS
- RAB8B (RAB8B, member RAS oncogene family): located in, IEA; ISS
- VAMP7 (vesicle associated membrane protein 7): located in, ISS PMID:15470500
- RAB7B (RAB7B, member RAS oncogene family): is active in, IBA | located in, ISS; IEA
- RAB11B (RAB11B, member RAS oncogene family): located in, ISS; IEA
- RAB7A (RAB7A, member RAS oncogene family): is active in, IBA | located in, ISS

Genes annotated directly: located in, IEA (36):
- ABCA1 (ATP binding cassette subfamily A member 1)
- ACTG1 (actin gamma 1)
- AMBRA1 (autophagy and beclin 1 regulator 1)
- ATG14 (autophagy related 14)
- CDC42EP2 (CDC42 effector protein 2)
- CLCN3 (chloride voltage-gated channel 3)
- CORO1A (coronin 1A)
- FMNL1 (formin like 1)
- GSN (gelsolin)
- KIF5B (kinesin family member 5B)
- LAMP1 (lysosomal associated membrane protein 1)
- LRRK2 (leucine rich repeat kinase 2)
- MTOR (mechanistic target of rapamycin kinase)
- NOD1 (nucleotide binding oligomerization domain containing 1)
- NOD2 (nucleotide binding oligomerization domain containing 2)
- PLD4 (phospholipase D family member 4)
- RAB14 (RAB14, member RAS oncogene family)
- RAB20 (RAB20, member RAS oncogene family)
- RAB22A (RAB22A, member RAS oncogene family)
- RAB23 (RAB23, member RAS oncogene family)
- RAB31 (RAB31, member RAS oncogene family)
- RAB34 (RAB34, member RAS oncogene family)
- RAB38 (RAB38, member RAS oncogene family)
- RAB39A (RAB39A, member RAS oncogene family)
- SNX3 (sorting nexin 3)
- SRGAP2 (SLIT-ROBO Rho GTPase activating protein 2)
- STXBP2 (syntaxin binding protein 2)
- STXBP3 (syntaxin binding protein 3)
- TLR7 (toll like receptor 7)
- TLR8 (toll like receptor 8)
- TLR9 (toll like receptor 9)
- VAMP4 (vesicle associated membrane protein 4)
- VIM (vimentin)
- WAS (WASP actin nucleation promoting factor)
- ZDHHC5 (zinc finger DHHC-type palmitoyltransferase 5)
- ZYX (zyxin)

Genes annotated directly: located in, ISS (4):
MPEG1, RAB11A, RAB5A, RAB8A

Further genes annotated to more specific terms (27):
- A0A3Q1MSA6
- APPL2 (adaptor protein, phosphotyrosine interacting with PH domain and leucine zipper 2)
- BoLA (major histocompatibility complex, class I, A)
- CLEC4E (C-type lectin domain family 4 member E)
- DNM2 (dynamin 2)
- E1BI37
- HVCN1 (hydrogen voltage gated channel 1)
- IFI47 (interferon gamma inducible protein 47)
- INPP5B (inositol polyphosphate-5-phosphatase B)
- LOC512672 (major histocompatibility complex, class I)
- OCRL (OCRL inositol polyphosphate-5-phosphatase)
- P13752
- P13753
- PIKFYVE (phosphoinositide kinase, FYVE-type zinc finger containing)
- PIP4P1 (phosphatidylinositol-4,5-bisphosphate 4-phosphatase 1)
- PIP4P2 (phosphatidylinositol-4,5-bisphosphate 4-phosphatase 2)
- RAB32 (RAB32, member RAS oncogene family)
- RILP (Rab interacting lysosomal protein)
- SLC11A1 (solute carrier family 11 member 1)
- SLC15A2 (solute carrier family 15 member 2)
- SLC48A1 (solute carrier family 48 member 1)
- SLC9A9 (solute carrier family 9 member A9)
- SYK (spleen associated tyrosine kinase)
- SYT7 (synaptotagmin 7)
- TLR2 (toll like receptor 2)
- TLR6 (toll like receptor 6)
- UNC93B1 (unc-93 homolog B1, TLR signaling regulator)
